# 1p31p32 microdeletion syndrome ORPHA:401986

Organism: Homo sapiens
Source: Enrichr library Orphanet Augmented 2021
Set type: genes associated with a disease
Resource: http://www.orphadata.org/

Genes (101):
ABCA8 ADGRF5 AKAP6 ALDH1L1 ANGPTL1 AOPEP APOD AQP1 ARHGAP29 ARHGAP5 ARHGEF12 ARHGEF26 ARHGEF37 ASPN ATP9A BMPR2 CADPS2 CDC42BPA CFI COBL COBLL1 CRYAB CYP4X1 DCN DIP2C-AS1
DIXDC1 DST ECM2 EGFR EMP2 EVI5 FAM107A FAM13C FHL5 FMO2 FOLH1 FZD4 GAREM1 GARNL3 GUCY1A2 HLF IL33 KCND3 LAMA4 LIFR LIMCH1 LRRTM2 MAGI1 MAGI3 MAOA
MAOB MAST4 MBNL2 MECOM MGP MPDZ MRTFB MTUS1 MYORG NAALADL2 NCKAP1 NDRG2 NFIA NFIB NFIC NFIX NUPR1 PALMD PARD3B PBX1 PDE1A PDZD2 PEG3 PLA2G12A PLEKHA5
PLSCR4 PPARGC1A PTPRB RANBP3L RAPGEF4 RBMS3 RNF180 SELENOP SH3D19 SLC25A27 SLC6A1 SORBS1 SORBS2 SOX6 SPARCL1 SYBU SYTL4 TACC2 TANC1 THRB TJP1 TNS2 TPD52L1 TRIM2 ZBTB20
ZNF704
